ANK3
Homo sapiens, miEAA, NPInter mature

microRNAs (110):
- hsa-miR-103a-2-5p
- hsa-miR-107
- hsa-miR-10b-3p
- hsa-miR-1184
- hsa-miR-124-3p
- hsa-miR-126-3p
- hsa-miR-128-3p
- hsa-miR-1284
- hsa-miR-1290
- hsa-miR-1301-3p
- hsa-miR-1303
- hsa-miR-1323
- hsa-miR-137-3p
- hsa-miR-138-2-3p
- hsa-miR-139-3p
- hsa-miR-144-3p
- hsa-miR-153-3p
- hsa-miR-155-3p
- hsa-miR-15a-3p
- hsa-miR-15b-3p
- hsa-miR-16-1-3p
- hsa-miR-1827
- hsa-miR-186-3p
- hsa-miR-190a-5p
- hsa-miR-190b-5p
- hsa-miR-195-3p
- hsa-miR-199a-3p
- hsa-miR-199b-3p
- hsa-miR-19a-3p
- hsa-miR-19b-1-5p
- hsa-miR-19b-2-5p
- hsa-miR-205-3p
- hsa-miR-2052
- hsa-miR-214-3p
- hsa-miR-26a-1-3p
- hsa-miR-26a-2-3p
- hsa-miR-26b-3p
- hsa-miR-300
- hsa-miR-302f
- hsa-miR-3065-3p
- hsa-miR-30a-3p
- hsa-miR-30d-3p
- hsa-miR-30e-3p
- hsa-miR-3120-3p
- hsa-miR-3133
- hsa-miR-3143
- hsa-miR-3152-3p
- hsa-miR-3163
- hsa-miR-3182
- hsa-miR-32-3p
- hsa-miR-33a-3p
- hsa-miR-33b-3p
- hsa-miR-34a-3p
- hsa-miR-34b-3p
- hsa-miR-34c-3p
- hsa-miR-374a-3p
- hsa-miR-374b-3p
- hsa-miR-381-3p
- hsa-miR-424-3p
- hsa-miR-4255
- hsa-miR-4261
- hsa-miR-4263
- hsa-miR-4274
- hsa-miR-4276
- hsa-miR-4291
- hsa-miR-4302
- hsa-miR-4307
- hsa-miR-4328
- hsa-miR-448
- hsa-miR-449a
- hsa-miR-449b-3p
- hsa-miR-449c-3p
- hsa-miR-450b-3p
- hsa-miR-494-3p
- hsa-miR-497-3p
- hsa-miR-498-5p
- hsa-miR-505-3p
- hsa-miR-507
- hsa-miR-513a-3p
- hsa-miR-515-3p
- hsa-miR-518e-3p
- hsa-miR-519a-3p
- hsa-miR-519b-3p
- hsa-miR-519c-3p
- hsa-miR-519e-3p
- hsa-miR-520d-3p
- hsa-miR-522-3p
- hsa-miR-523-3p
- hsa-miR-524-3p
- hsa-miR-543
- hsa-miR-545-3p
- hsa-miR-548c-3p
- hsa-miR-548o-3p
- hsa-miR-548p
- hsa-miR-548x-3p
- hsa-miR-551b-3p
- hsa-miR-557
- hsa-miR-582-3p
- hsa-miR-600
- hsa-miR-621
- hsa-miR-630
- hsa-miR-656-3p
- hsa-miR-659-3p
- hsa-miR-7-1-3p
- hsa-miR-7-2-3p
- hsa-miR-761
- hsa-miR-889-3p
- hsa-miR-922
- hsa-miR-936
- hsa-miR-944
